Transcription factor: GPBP1 (GC-rich promoter binding protein 1)
Species: Homo sapiens
Database: ChEA3, ARCHS4 co-expression library
Content: the 300 genes whose expression follows the factor's most closely across public RNA-seq samples

Co-expressed genes (300):
MORF4L1 SRSF6 CD151 CAPNS1 TBL1XR1 MGAT4B SDF4 PPP1CB CSNK1A1 MYO1C INPPL1 PRKCSH TLK1 P4HB TRAF7 MAP2K2 CENPB NACC1 RAB1B SRSF3 AEBP2 SMC3 EIF4E AKT1 ACTN4
CORO1B ARID2 ANKRD52 PRKACA PLXNB2 ARHGDIA NIBAN2 U2AF2 ACTN1 INTS1 GANAB SLC4A2 SLC12A4 SBNO1 GIPC1 ERF NDST1 INF2 GNB2 MIER1 LASP1 IRAK1 MAP7D1 SH3GL1 MYH9
BAG6 NUCB1 RRBP1 AKT1S1 CFL1 MOGS GRINA CLUH TAOK2 NELFB SRP9 DVL1 TMEM259 HNRNPH1 DNAJA1 BCLAF1 MAPK1IP1L RHOC MINK1 DNM2 PIEZO1 SEC61A1 ZNF518A PAPOLA SKIL
ZC3H7B ETNK1 NCOR2 ERGIC1 PPP1R14B HDGF PPP1R12C KIF1C SCAF1 EPN1 CHPF2 GALNT2 TRA2A MTF2 ZFAND6 ZYX CIC SKP1 PTPA NFE2L1 CAPN1 BAG4 PNPLA6 TLN1 EIF4G1
LAMP1 ING3 ZNF598 RAB5C SLC2A4RG UPF1 RPS6KA4 RO60 THUMPD1 SZRD1 ZDHHC8 AP1S1 CD81 PPP6R1 PPIL4 PLOD1 SUGT1 DDX5 UBE2M DCP2 NAA15 PTPN23 MLLT1 SLC16A3 VARS1
WDR1 AP1B1 SLC38A10 PDLIM7 CYB5R3 PCNX3 LRP10 FLNA ADAM15 CRTAP DCUN1D1 PRRC2A LRRC59 NAE1 CAVIN1 HDLBP DNAJC5 TNRC18 YKT6 TSPAN4 HNRNPUL1 CXADR TFE3 BTBD2 CHORDC1
PGAP6 PDS5B TMED9 CDC42EP1 SORBS3 CACUL1 SHC1 ANXA11 ATN1 ACADVL CARM1 ATAD3A CLK1 DAPK3 HELLS EIF5A SUPT6H TBC1D9B BCAR1 PCMTD2 SCRIB PRPF19 CLPTM1 N4BP2L2 TNFRSF1A
PTBP2 N4BP2 PRPF39 SH3BP5L TIA1 ZNF865 ZNF644 DZIP3 LMF2 PFN1 PRR12 PKN1 CDC42BPB ZNF787 CNOT12 SINHCAF FAM117B SRSF10 BRWD1 FKBP10 GSK3A TMEM33 AP2A1 ESRRA NFIC
LRP5 FLII SUMO1 KLF16 MAP3K11 H3-3B WNK3 RRAS LTBR PPP1R9B PIP5K1C MRPL42 RAB35 ATP6V0C PLOD3 LAMB2 TPD52L2 TMEM214 NCLN ARFGAP1 DNAJA2 ZNF286A MARCKS GNAI2 CALR
SYMPK KDELR1 UBA6 TMEM170A ZMIZ2 EHD2 TRIM8 MAFK PDAP1 ZNF512B PRPF40A SART1 RANBP17 YPEL5 TKT MXD4 CLCN7 BCL9L SCYL1 ZNF292 CNOT7 PPDPF PFKL KIAA2013 SAR1A
ITGB5 PKM LSM12 ZNF626 G2E3 SYDE1 CALM2 CTDNEP1 ARF3 SLC27A4 PLCB3 LZTS2 REXO1 SELENON MARCHF6 PRELID1 CHPF PAIP2 TIMP2 RXRA ZBTB7B NOP9 MATR3 FBRS TUBB6
TMEM184B CSNK1G2 PSMD3 ISOC2 DAP RNF187 NOMO2 CKAP4 CLTB RAC1 RNH1 WDR81 SEPTIN9 UBE2W AP3D1 CYC1 ADNP RALY MARCHF7 WDR48 GAA ZFX PPP1R12A MARVELD1 INO80E
